METAP2 (Homo sapiens): relations recorded in curated interaction databases

METAP2 interacts with ABCE1 (BioGRID) [PMID 35271311]; ACADVL (IntAct) [PMID 18337751]; ACTL6A (BioGRID) [PMID 26186194]; ALB (IntAct) [PMID 18337751]; ALDH5A1 (BioGRID) [PMID 33961781]; APP (BioGRID) [PMID 21832049]; ASB6 (IntAct/BioGRID) [PMID 28514442, 33961781]; ATAD1 (BioGRID) [PMID 35271311]; ATF2 (BIND) [PMID 15546613]; ATG16L1 (BioGRID) [PMID 30196744]; ATP5PO (IntAct/BioGRID) [PMID 30021884]; ATXN2 (BioGRID) [PMID 35271311]; BCL6 (BIND) [PMID 15531890]; BSG (BioGRID) [PMID 26186194]; C11orf98 (BioGRID) [PMID 35271311]; C1QB (IntAct/BioGRID) [PMID 26186194, 28514442, 33961781]; C1QTNF9 (BioGRID) [PMID 26186194, 33961781]; C1QTNF9B (BioGRID) [PMID 33961781]; C1orf35 (BioGRID) [PMID 33961781]; CALM1 (BioGRID) [PMID 15840729]; CALM2 (BioGRID) [PMID 15840729]; CALM3 (BioGRID) [PMID 15840729]; CAPRIN1 (BioGRID) [PMID 35271311]; CCDC124 (BioGRID) [PMID 35271311]; CCT2 (BioGRID) [PMID 33961781, 35271311].
METAP2 interacts with CCT3 (IntAct/BioGRID) [PMID 28514442, 33961781]; CCT5 (BioGRID) [PMID 33961781]; CCT6B (BioGRID) [PMID 33961781]; CCT7 (IntAct/BioGRID) [PMID 28514442, 33961781]; CDC42 (HPRD) [PMID 7738010]; CDK1 (IntAct) [PMID 18337751]; CHD3 (BioGRID) [PMID 26344197]; CKMT2 (BioGRID) [PMID 35271311]; CREBBP (BIND) [PMID 15616580]; CTPS1 (BioGRID) [PMID 35271311]; CTTN (BioGRID) [PMID 33961781]; CUL5 (IntAct/BioGRID) [PMID 28514442, 33961781]; CWF19L1 (BioGRID) [PMID 35271311]; DDX28 (IntAct/BioGRID) [PMID 28514442, 33961781]; DDX6 (BioGRID) [PMID 35271311]; DENR (IntAct) [PMID 18337751]; DHX29 (BioGRID) [PMID 35271311]; DHX30 (BioGRID) [PMID 35271311]; DHX9 (BioGRID) [PMID 35271311]; DLK2 (IntAct/BioGRID) [PMID 28514442, 33961781]; DNAJC27 (BioGRID) [PMID 33961781]; DNMT1 (BioGRID) [PMID 35831314]; DPF2 (BioGRID) [PMID 28533407]; DRD4 (IntAct) [PMID 32814053]; DRG1 (BioGRID) [PMID 35271311].
METAP2 interacts with DSCAM (IntAct) [PMID 35914814]; E2F1 (BIND) [PMID 11799066, 11799067]; E2F4 (BIND) [PMID 11799066, 11799067, 15525513, 15782160]; EEF2K (IntAct/BioGRID) [PMID 18337751]; EFTUD2 (BioGRID) [PMID 28515276]; EIF2AK2 (BioGRID/HPRD) [PMID 11123929]; EIF2S1 (BioGRID) [PMID 35271311]; EIF2S2 (BioGRID) [PMID 35271311]; EIF2S3 (BioGRID/HPRD) [PMID 8098621, 35271311]; EIF3A (BioGRID) [PMID 35271311]; EIF3B (BioGRID) [PMID 35271311]; EIF3C (BioGRID) [PMID 35271311]; EIF3CL (BioGRID) [PMID 35271311]; EIF3D (BioGRID) [PMID 35271311]; EIF3E (BioGRID) [PMID 35271311]; EIF3G (BioGRID) [PMID 35271311]; EIF3H (BioGRID) [PMID 35271311]; EIF3I (BioGRID) [PMID 35271311]; EIF3K (BioGRID) [PMID 35271311]; EIF3L (BioGRID) [PMID 35271311]; EIF3M (BioGRID) [PMID 35271311]; EIF4A1 (BioGRID) [PMID 35271311]; EIF4A3 (IntAct) [PMID 18337751]; EIF4B (BioGRID) [PMID 35271311]; EIF4E (BioGRID) [PMID 35271311].
METAP2 interacts with EIF4G1 (BioGRID) [PMID 35271311]; EIF4G2 (BioGRID) [PMID 35271311]; ELP3 (BIND) [PMID 15616580]; EN1 (BioGRID) [PMID 33961781]; FAU (BioGRID) [PMID 35271311]; FBXL17 (BioGRID) [PMID 31560077]; FCRL2 (IntAct/BioGRID) [PMID 28514442, 33961781]; FMNL3 (BioGRID) [PMID 33961781]; FOXO3 (BIND) [PMID 15084260]; GAPDH (BioGRID) [PMID 22863883]; GBP1 (BioGRID) [PMID 22863883]; GLUD1 (BioGRID) [PMID 35271311]; GNAS (IntAct/BioGRID) [PMID 26186194, 28514442, 33961781]; GNB1 (BioGRID) [PMID 35271311]; GNL2 (BioGRID) [PMID 35271311]; GNL3 (BioGRID) [PMID 35271311]; GPBP1L1 (IntAct/BioGRID) [PMID 28514442, 33961781]; GRIA3 (IntAct/BioGRID) [PMID 28514442, 33961781]; GTPBP4 (BioGRID) [PMID 35271311]; H1-10 (BioGRID) [PMID 35271311]; H3-3A (BIND/BioGRID) [PMID 15616580, 36089195]; H3-3B (BIND/BioGRID) [PMID 15616580, 36089195]; H3-4 (BIND) [PMID 16025112]; H3C1 (BioGRID) [PMID 36089195]; H3C10 (BioGRID) [PMID 36089195].
METAP2 interacts with H3C11 (BioGRID) [PMID 36089195]; H3C12 (BioGRID) [PMID 36089195]; H3C2 (BioGRID) [PMID 36089195]; H3C3 (BioGRID) [PMID 36089195]; H3C4 (BioGRID) [PMID 36089195]; H3C6 (BioGRID) [PMID 36089195]; H3C7 (BioGRID) [PMID 36089195]; H3C8 (BioGRID) [PMID 36089195]; H4C1 (BIND) [PMID 15616580]; H4C11 (BIND) [PMID 15616580]; H4C12 (BIND) [PMID 15616580]; H4C13 (BIND) [PMID 15616580]; H4C14 (BIND) [PMID 15616580]; H4C15 (BIND) [PMID 15616580]; H4C16 (BIND) [PMID 15616580]; H4C2 (BIND) [PMID 15616580]; H4C3 (BIND) [PMID 15616580]; H4C4 (BIND) [PMID 15616580]; H4C5 (BIND) [PMID 15616580]; H4C6 (BIND) [PMID 15616580]; H4C8 (BIND) [PMID 15616580]; H4C9 (BIND) [PMID 15616580]; HK1 (BioGRID) [PMID 33961781]; HMGA1 (IntAct/BioGRID) [PMID 18850631]; HNF4A (BIND) [PMID 14988562].
METAP2 interacts with HSPA8 (BioGRID) [PMID 32687490]; HSPBP1 (BioGRID) [PMID 35271311]; HYOU1 (BioGRID) [PMID 33961781]; IGF2BP3 (BioGRID) [PMID 35271311]; IL31 (BioGRID) [PMID 33961781]; ILF3 (BioGRID) [PMID 35271311]; JAZF1 (BioGRID) [PMID 33961781]; JUN (BIND) [PMID 15546613]; KIF14 (BioGRID) [PMID 31586073]; KMT2A (BIND) [PMID 15960974]; KTN1 (BioGRID) [PMID 35271311]; LAD1 (BioGRID) [PMID 33961781]; LARP1 (BioGRID) [PMID 35271311]; LILRA6 (BioGRID) [PMID 28514442, 33961781]; LILRB3 (IntAct/BioGRID) [PMID 28514442, 33961781]; LRRC37B (BioGRID) [PMID 33961781]; LRRK2 (IntAct) [PMID 31046837]; LSG1 (BioGRID) [PMID 35271311]; LYAR (BioGRID) [PMID 35271311]; MAPK1 (HPRD) [PMID 15544353]; MAPK3 (HPRD) [PMID 15544353]; MAPT (IntAct/BioGRID) [PMID 26269332]; MCRIP1 (BioGRID) [PMID 35271311]; MECP2 (IntAct/BioGRID) [PMID 28514442, 33961781]; MRPL35 (IntAct/BioGRID) [PMID 28514442, 33961781].
METAP2 interacts with MTDH (BioGRID) [PMID 35271311]; MTOR (BioGRID) [PMID 19446321]; MYC (BIND/BioGRID) [PMID 12857727, 29467282]; NCL (BioGRID) [PMID 35271311]; NCOR1 (BIND) [PMID 15531890]; NCOR2 (BIND) [PMID 15531890]; NDUFB7 (BioGRID) [PMID 33961781]; NEMP1 (IntAct/BioGRID) [PMID 28514442, 33961781]; NEURL4 (IntAct) [PMID 29426014]; NKRF (BioGRID) [PMID 35271311]; NOB1 (BioGRID) [PMID 35271311]; NOMO3 (BioGRID) [PMID 35271311]; NPEPPS (BioGRID) [PMID 22863883]; NR2C2 (BioGRID) [PMID 30463901]; NTRK1 (BioGRID) [PMID 25921289]; NUFIP2 (BioGRID) [PMID 35271311]; OGT (BioGRID) [PMID 32994395]; OPRL1 (BioGRID) [PMID 33961781]; OTUD6B (BioGRID) [PMID 26186194]; PA2G4 (IntAct) [PMID 18337751]; PABPC1 (BioGRID) [PMID 35271311]; PABPC4 (BioGRID) [PMID 35271311]; PCBD2 (BioGRID) [PMID 33961781]; PDE4A (BioGRID) [PMID 33961781]; PELP1 (BioGRID) [PMID 35271311].
METAP2 interacts with PIH1D1 (BioGRID) [PMID 28515276]; PITX1 (BIND) [PMID 15960973]; PJA1 (BioGRID) [PMID 21461837]; PLIN5 (IntAct/BioGRID) [PMID 26186194, 28514442, 33961781]; PLPPR2 (IntAct/BioGRID) [PMID 26186194, 28514442, 33961781]; PRKN (BioGRID) [PMID 35509820]; PRRC2A (BioGRID) [PMID 35271311]; PRRC2B (BioGRID) [PMID 35271311]; PVR (IntAct/BioGRID) [PMID 28514442, 33961781]; RAC1 (HPRD) [PMID 7738010]; RACK1 (BioGRID) [PMID 35271311]; RAF1 (BioGRID) [PMID 36244648]; RARRES1 (BioGRID) [PMID 33961781]; RBL2 (BIND) [PMID 15525513]; RBM28 (BioGRID) [PMID 35271311]; RDH14 (BioGRID) [PMID 33961781]; RGS2 (IntAct/BioGRID) [PMID 28514442, 33961781]; RIPK4 (IntAct/BioGRID) [PMID 26972000]; RNF7 (BioGRID) [PMID 33961781]; RPL10 (BioGRID) [PMID 35271311]; RPL10A (BioGRID) [PMID 35271311]; RPL11 (BioGRID) [PMID 35271311]; RPL12 (BioGRID) [PMID 35271311]; RPL13 (BioGRID) [PMID 35271311]; RPL13A (BioGRID) [PMID 35271311].
METAP2 interacts with RPL14 (BioGRID) [PMID 35271311]; RPL15 (BioGRID) [PMID 35271311]; RPL17 (BioGRID) [PMID 35271311]; RPL18 (BioGRID) [PMID 35271311]; RPL19 (BioGRID) [PMID 35271311]; RPL21 (BioGRID) [PMID 35271311]; RPL22 (BioGRID) [PMID 35271311]; RPL23A (BioGRID) [PMID 35271311]; RPL24 (BioGRID) [PMID 35271311]; RPL26L1 (BioGRID) [PMID 35271311]; RPL27 (BioGRID) [PMID 35271311]; RPL27A (BioGRID) [PMID 35271311]; RPL28 (BioGRID) [PMID 35271311]; RPL29 (BioGRID) [PMID 35271311]; RPL3 (BioGRID) [PMID 35271311]; RPL30 (BioGRID) [PMID 35271311]; RPL31 (BioGRID) [PMID 35271311]; RPL32 (BioGRID) [PMID 35271311]; RPL34 (BioGRID) [PMID 35271311]; RPL35 (BioGRID) [PMID 35271311]; RPL35A (BioGRID) [PMID 35271311]; RPL36 (BioGRID) [PMID 35271311]; RPL37A (BioGRID) [PMID 35271311]; RPL38 (BioGRID) [PMID 35271311]; RPL39 (BioGRID) [PMID 35271311].
METAP2 interacts with RPL4 (BioGRID) [PMID 35271311]; RPL5 (BioGRID) [PMID 35271311]; RPL6 (BioGRID) [PMID 35271311]; RPL7 (BioGRID) [PMID 35271311]; RPL7A (BioGRID) [PMID 35271311]; RPL8 (BioGRID) [PMID 35271311]; RPL9 (BioGRID) [PMID 35271311]; RPL9P7 (BioGRID) [PMID 35271311]; RPL9P8 (BioGRID) [PMID 35271311]; RPLP0 (BioGRID) [PMID 35271311]; RPLP1 (BioGRID) [PMID 35271311]; RPLP2 (BioGRID) [PMID 35271311]; RPN1 (BioGRID) [PMID 35271311]; RPS10 (BioGRID) [PMID 35271311]; RPS11 (BioGRID) [PMID 35271311]; RPS12 (BioGRID) [PMID 35271311]; RPS13 (BioGRID) [PMID 35271311]; RPS14 (BioGRID) [PMID 35271311]; RPS15 (BioGRID) [PMID 35271311]; RPS15A (BioGRID) [PMID 35271311]; RPS16 (BioGRID) [PMID 35271311]; RPS17 (BioGRID) [PMID 35271311]; RPS18 (BioGRID) [PMID 35271311]; RPS19 (BioGRID) [PMID 35271311]; RPS2 (BioGRID) [PMID 35271311].
METAP2 interacts with RPS20 (BioGRID) [PMID 35271311]; RPS21 (BioGRID) [PMID 35271311]; RPS23 (BioGRID) [PMID 35271311]; RPS24 (BioGRID) [PMID 35271311]; RPS25 (BioGRID) [PMID 35271311]; RPS26 (BioGRID) [PMID 35271311]; RPS27 (BioGRID) [PMID 35271311]; RPS27L (BioGRID) [PMID 35271311]; RPS28 (BioGRID) [PMID 35271311]; RPS3 (BioGRID) [PMID 35271311]; RPS3A (BioGRID) [PMID 35271311]; RPS4X (BioGRID) [PMID 35271311]; RPS5 (BioGRID) [PMID 35271311]; RPS6 (BioGRID) [PMID 35271311]; RPS7 (BioGRID) [PMID 35271311]; RPS8 (BioGRID) [PMID 35271311]; RPS9 (BioGRID) [PMID 35271311]; RPSA (BioGRID) [PMID 35271311]; RSPH1 (BioGRID) [PMID 33961781]; S100A4 (HPRD) [PMID 11994292]; SERBP1 (BioGRID) [PMID 35271311]; SESN2 (BioGRID) [PMID 35114100]; SEZ6 (BioGRID) [PMID 33961781]; SLC25A25 (IntAct/BioGRID) [PMID 28514442, 33961781]; SMARCA4 (BIND) [PMID 15616580].
METAP2 interacts with SMARCA5 (BIND) [PMID 15616580]; SNX29 (BioGRID) [PMID 33961781]; SP1 (BIND) [PMID 15550242]; SQSTM1 (BioGRID) [PMID 33545068]; SRP54 (BioGRID) [PMID 35271311]; SRP68 (BioGRID) [PMID 35271311]; SRP72 (BioGRID) [PMID 35271311]; SRPRB (BioGRID) [PMID 35271311]; SSR1 (BioGRID) [PMID 35271311]; SSRP1 (BIND) [PMID 15616580]; STAC2 (BioGRID) [PMID 33961781]; STAT5A (BIND) [PMID 15735688]; STAU1 (BioGRID) [PMID 35271311, 36232890]; SUCLA2 (IntAct/BioGRID) [PMID 28514442, 33961781]; SUN2 (IntAct/BioGRID) [PMID 28514442, 33961781]; SYNCRIP (BioGRID) [PMID 35271311]; TAF1 (BIND) [PMID 12808131]; TEKT2 (BioGRID) [PMID 26186194, 33961781]; TKFC (BioGRID) [PMID 22863883]; TMEM108 (IntAct/BioGRID) [PMID 28514442, 33961781]; TMEM213 (IntAct/BioGRID) [PMID 28514442, 33961781]; TMEM237 (BioGRID) [PMID 35831314]; TNFRSF19 (IntAct/BioGRID) [PMID 28514442, 33961781]; TP53 (BIND) [PMID 15735750, 15897882, 16009130]; TRIM25 (BioGRID) [PMID 29117863].
METAP2 interacts with TRIM28 (BioGRID) [PMID 36736316]; TRIM67 (BioGRID) [PMID 36215168]; UPF1 (BioGRID) [PMID 35271311]; USP10 (BioGRID) [PMID 35271311]; VAPA (BioGRID) [PMID 35271311]; WDR5 (BioGRID) [PMID 33022573]; XPO1 (BioGRID) [PMID 26673895]; YWHAE (BioGRID) [PMID 16260042]; ZRANB1 (BioGRID) [PMID 35944360].